microRNA set: WDR4
Species: Homo sapiens
Database: miEAA, NPInter mature

microRNAs (17):
- hsa-miR-100-5p
- hsa-miR-130a-3p
- hsa-miR-130b-3p
- hsa-miR-181a-2-3p
- hsa-miR-1909-3p
- hsa-miR-28-3p
- hsa-miR-301a-3p
- hsa-miR-301b-3p
- hsa-miR-3139
- hsa-miR-32-3p
- hsa-miR-3666
- hsa-miR-4295
- hsa-miR-454-3p
- hsa-miR-589-3p
- hsa-miR-615-3p
- hsa-miR-708-3p
- hsa-miR-877-3p
